# riboflavin transport (GO:0032218)

Organism: Homo sapiens
Source: miEAA, GO Annotations indirect mature

microRNAs (36):
- hsa-miR-10a-5p
- hsa-miR-876-5p
- hsa-miR-328-3p
- hsa-miR-520h
- hsa-miR-16-2-3p
- hsa-miR-374a-5p
- hsa-miR-103a-3p
- hsa-miR-4496
- hsa-miR-374b-5p
- hsa-miR-340-5p
- hsa-miR-181a-5p
- hsa-miR-142-3p
- hsa-miR-5692c
- hsa-miR-335-5p
- hsa-miR-4539
- hsa-miR-3167
- hsa-miR-106b-5p
- hsa-miR-5692b
- hsa-miR-320a-3p
- hsa-miR-497-3p
- hsa-miR-212-3p
- hsa-miR-24-3p
- hsa-miR-222-3p
- hsa-miR-369-3p
- hsa-miR-192-5p
- hsa-miR-122-5p
- hsa-miR-487a-3p
- hsa-miR-4724-5p
- hsa-miR-889-3p
- hsa-miR-26b-5p
- hsa-miR-181a-2-3p
- hsa-miR-7-5p
- hsa-miR-4635
- hsa-miR-519c-3p
- hsa-miR-195-3p
- hsa-miR-7158-3p
